Disease: galactosemia
Species: Mus musculus
Database: Rat Genome Database disease ontology annotations
Description: A carbohydrate metabolic disorder that involves a defect in galactose metabolism resulting in toxic levels of galactose 1-phosphate in various tissues.
Identifier: DOID:9870
Synonyms: DEFICIENCY OF UDPGLUCOSE-HEXOSE-1-PHOSPHATE URIDYLYLTRANSFERASE; galactosaemia; galactose intolerance; galactosemias; UDPGlucose Hexose 1 Phosphate Uridylyltransferase Deficiency; UTP Hexose 1 Phosphate Uridylyltransferase Deficiency
Parent terms: is a carbohydrate metabolic disorder; is a Metabolic Brain Diseases, Inborn
Child terms with annotated genes: galactosemia 4 (1); galactose epimerase deficiency (1); classic galactosemia (1); galactokinase deficiency (2)
Evidence codes: IAGP association of genotype and phenotype; ISO sequence orthology

Genes annotated directly (7):
- Akr1b1 (aldo-keto reductase family 1 member B): ISO PMID:16936110
- Cryaa (crystallin, alpha A): ISO PMID:1707863
- Ddit3 (DNA-damage inducible transcript 3): ISO PMID:16936110
- Dnaja1 (DnaJ heat shock protein family (Hsp40) member A1): ISO from ClinVar PMID:28492532
- Gale (galactose-4-epimerase, UDP): ISO from CTD PMID:25526675
- Galk1 (galactokinase 1): ISO from CTD PMID:7670469
- Galt (galactose-1-phosphate uridyl transferase): IAGP from MouseDO; ISO from ClinVar PMID:10070616; ISO from CTD PMID:22773758

Further genes annotated to more specific terms (2):
Nr3c1 Galm
